GO term: positive regulation of fibroblast growth factor receptor signaling pathway
Species: Sus scrofa
Database: Gene Ontology annotations
Description: Any process that activates or increases the frequency, rate or extent of fibroblast growth factor receptor signaling pathway activity.
Identifier: GO:0045743
Synonyms: positive regulation of FGF receptor signaling pathway; positive regulation of FGF receptor signalling pathway; positive regulation of FGFR signaling pathway; up regulation of fibroblast growth factor receptor signaling pathway; up-regulation of fibroblast growth factor receptor signaling pathway; upregulation of fibroblast growth factor receptor signaling pathway
Parent terms: is a positive regulation of signal transduction; is a regulation of fibroblast growth factor receptor signaling pathway
Regulates: positively regulates fibroblast growth factor receptor signaling pathway
Aspect: biological process
Evidence codes: IEA electronic annotation

Genes annotated directly (2):
- ITGB1 (integrin subunit beta 1): involved in, IEA
- PRKD2 (protein kinase D2): involved in, IEA
